Disease: congenital dyserythropoietic anemia type IVa
Species: Rattus norvegicus
Database: Rat Genome Database disease ontology annotations
Description: A congenital dyserythropoietic anemia characterized by ineffective erythropoiesis and hemolysis resulting in anemia and abnormal erythroblast morphology that has material basis in heterozygous mutation in the KLF1 gene on chromosome 19p13.13.
Identifier: DOID:0111400
Synonyms: ANEMIA, CONGENITAL, WITH HEREDITARY PERSISTENCE OF FETAL AND EMBRYONIC HEMOGLOBIN; CDA due to KLF1 mutation; CDAN4A; CDA, type IVa; congenital dyserythropoietic anaemia due to KLF1 mutation; congenital dyserythropoietic anemia due to KLF1 mutation
Parent terms: is a autosomal dominant disease; is a congenital dyserythropoietic anemia
Evidence codes: ISO sequence orthology

Genes annotated directly (2):
- Gcdh (glutaryl-CoA dehydrogenase): ISO from ClinVar PMID:11825066
- Klf1 (KLF transcription factor 1): ISO from OMIM; ISO from ClinVar PMID:18487511
